# dendrite guidance

Organism: Drosophila melanogaster
Source: Gene Ontology annotations
Aspect: biological process
Evidence codes: IEA electronic annotation; IGI genetic interaction; IMP mutant phenotype

The process in which the migration of a dendrite is directed to a specific target site in response to a combination of attractive and repulsive cues.

Genes annotated directly (24):
- acj6 (abnormal chemosensory jump 6): involved in, IMP PMID:17276922
- Bap55 (Brahma associated protein 55kD): involved in, IMP PMID:21284845
- brm (brahma): involved in, IMP PMID:21284845
- Chi (Chip): involved in, IMP PMID:17276922
- comm (commissureless): involved in, IMP PMID:12592406
- ct (cut): involved in, IMP PMID:17276922
- D (Dichaete): involved in, IMP PMID:22648855
- dom (domino): involved in, IMP PMID:21284845
- drl (derailed): involved in, IMP PMID:17934456; IMP PMID:25378162
- E(Pc) (Enhancer of Polycomb): involved in, IMP PMID:21284845
- fra (frazzled): involved in, IMP PMID:12592406
- HDAC1 (Histone deacetylase 1): acts upstream of, IMP PMID:20660276
- meigo (medial glomeruli): involved in, IMP PMID:23624514
- NetA (Netrin-A): involved in, IGI with NetB PMID:12592406; IEA
- NetB (Netrin-B): involved in, IGI with NetA PMID:12592406; IEA
- pros (prospero): acts upstream of, IMP PMID:20660276
- robo1 (roundabout 1): involved in, IMP PMID:12592406
- Sema2a (Semaphorin 2a): involved in, IGI with Sema2b PMID:22153371
- Sema2b (Semaphorin 2b): involved in, IGI with Sema2a PMID:22153371
- Snr1 (Snf5-related 1): involved in, IMP PMID:21284845
- sqz (squeeze): involved in, IMP PMID:17276922
- Toll-6 (Toll-6): involved in, IMP PMID:25741726
- tup (tailup): involved in, IMP PMID:17276922
- Wnt5 (Wnt oncogene analog 5): involved in, IMP PMID:17934456; IMP PMID:25378162

Identifier: GO:0070983
Synonyms: dendritic guidance
Parent terms: is a neuron projection guidance; part of dendrite morphogenesis
